# ZNF260 (zinc finger protein 260)

Organism: Homo sapiens
Source: ChEA3 tissue library, innate immunity
Content: genes co-expressed with the factor in samples of this tissue

Co-expressed genes (300):
CEP290, NSD3, PCNX4, NUCKS1, DENND5B, MATR3, ZKSCAN1, DDX6, ARPP19, FER, TP53BP1, FNBP1L, ZNF606, PTPN11, ABI2, PRKCI, DHX40, IGSF3, ATRX, USP47, CBX5, ZNF354C, SEPTIN7, RUFY3, SPAST,
GLI3, KATNAL1, LIMCH1, KIF3A, CLCN3, AP2B1, CCDC102B, UBA5, KIFAP3, HLTF, MBOAT2, TTC3, MCC, CASD1, ADGRL3, ZEB1, FAM169A, CLASP1, SPTBN1, ZFTA, SCAMP1, NKAPD1, ZFP90, KCTD3, ROBO1,
ST8SIA1, RSBN1, CBX1, ZNF772, G3BP2, PGAP1, B3GALNT1, RP11-382A20.3, DYNC1LI2, CEP97, ADGRL2, PPP2R5E, SLC30A9, ANKRD50, FAT3, DZIP3, ZNF532, ANK2, NAP1L1, FZD3, SCRN1, MAGI3, PNMA2, TSPAN6, MPDZ,
TRIM2, MYH10, DCLK1, KIAA1549, AFDN, MAP2, OGA, ERBB4, PCDHB2, PYGO1, STOX2, PPP1R9A, CDC42BPA, ATAD1, SEPTIN11, SOX4, GSK3B, RP3-403A15.5, DACH1, DZIP1, MYEF2, ADGRB3, SMARCC2, QKI, ZNF608,
CRACD, ARK2C, KLF7, ROBO2, NOVA2, CSRNP3, PLEKHG1, KIF1B, WNK3, KIAA1549L, TENM3, AKT3, TMEM170A, KIF5C, RFX3, PFN2, PTPRG, NBEA, RBFOX2, USP22, NCKAP1, ZNF292, CLASP2, MAP1B, SOX9,
CNTN4, KAZN, CTNND2, CASC3, SGCB, NRCAM, ZNF770, TMEM178B, ZFHX4, GPM6B, MAP6, SCN3A, POU3F2, TCAF1, MAGI1, MAPK10, ZIC3, UBE3A, TMEM47, TMTC4, SNAPC3, MTX3, CXADR, LRRC4C, CDH2,
SDK1, NF1, RCN2, MAP9, ASXL3, SEMA6A, ARL10, ATP9A, SMARCA1, SCRN3, POU3F4, FBXO45, FBXO11, SACS, KLF12, PCDHB10, TRIM37, TJP1, CASK, SUCO, FRRS1L, GAB1, KRAS, NUDT3, PIP4K2B,
ZIC1, YES1, DYNC1H1, MID1, EGLN1, PAX3, MSL1, PHF14, MMP16, KIF21A, DCX, PEG3, ENAH, PAFAH1B1, PCDH7, VANGL2, WASF3, GRIA3, PCDHA6, CHL1, SLAIN1, RPRD1A, SOX11, EXOC5, MSI2,
SYT11, KIF5A, TMEFF1, PDE3A, FAM171B, ZFP28, NEO1, ELAVL2, CHD7, COL4A5, ADCY1, DDAH1, WNT3, DCLK2, TNKS, MEGF10, CAMK4, SLC35F1, GRIA1, HMGN1, CACNA2D1, PSIP1, GRIA4, ZIC4, DPP10,
ZNF536, IL17RD, ADAM22, TOP2B, NMNAT2, AKAP6, PRRC2B, ADD2, SMC3, SEPTIN2, STK39, PARD3B, JAM2, ZNF711, SORBS1, ARHGAP21, TMOD2, GOLGA2P10, FLRT3, PTPRD, FIGN, EFNB2, PTPN21, PCDHGB7, PNMA8A,
ZFYVE9, RFX4, NFIA, CELSR2, PGAP4, PAK3, NOVA1, BICD1, LRATD1, PTPRZ1, KALRN, FAT1, VGLL3, LRP2, ST8SIA2, NR2F2, SLC1A2, CNTN1, PCDHGB6, ARHGAP35, CLVS2, MN1, PPFIA2, THSD7A, TMEFF2,
TPR, KIAA0408, DLG5, TMEM106B, DCC, EML5, RSF1, LRRN3, RAB3C, EPB41L4B, PIK3R3, FSTL5, DENND2A, CNTNAP2, ZFP14, ABCA8, CRB2, PBX1, CADPS, POU3F3, ZNF618, KLHL23, CETN3, C14orf132, NAP1L3
